# Dentinogenesis imperfecta type 2

Organism: Homo sapiens
Source: Orphanet rare diseases and associated genes

Dentinogenesis imperfecta type 2 (DGI-2) is a rare, severe form of dentinogenesis imperfecta (DGI) and is characterized by weakness and discoloration of all teeth.

Associated genes (1):
- DSPP (dentin sialophosphoprotein): disease-causing germline mutation(s)

Identifier: ORPHA:166260
Parent terms: is a Dentinogenesis imperfecta
